Charcot-Marie-Tooth disease type 2
Saccharomyces cerevisiae S288C, Alliance of Genome Resources disease annotations

A Charcot-Marie-Tooth disease characterized by abnormalities in the axon of the peripheral nerve cell.

Identifier: DOID:0050539
Synonyms: Charcot-Marie-Tooth disease, type II; Charcot-Marie-Tooth, type 2; hereditary motor and sensory neuropathy Guadalajara neuronal type; hereditary motor and sensory neuropathy Okinawa type; hereditary motor and sensory neuropathy type 2; hereditary motor and sensory neuropathy type II
Parent terms: is a Charcot-Marie-Tooth disease
Child terms with annotated genes: Charcot-Marie-Tooth disease type 2B (1); Charcot-Marie-Tooth disease, axonal type 2W (1); Charcot-Marie-Tooth disease type 2D (2); Charcot-Marie-Tooth disease type 2Y (1); Charcot-Marie-Tooth disease axonal type 2S (1); Charcot-Marie-Tooth disease axonal type 2U (1); Charcot-Marie-Tooth disease axonal type 2O (1); Charcot-Marie-Tooth disease axonal type 2N (1); Charcot-Marie-Tooth disease type 2B2 (1); Charcot-Marie-Tooth disease axonal type 2C (1); Charcot-Marie-Tooth disease type 2EE (1); Charcot-Marie-Tooth Disease, Type 2A (1)
Evidence codes: IEA electronic annotation

Associated genes (6):
- MSD1 (aspartate--tRNA ligase MSD1): implicated via orthology, IEA based on DARS2 (Hsa)
- COX18 (membrane insertase COX18): implicated via orthology, IEA based on COX18 (Hsa)
- FZO1 (mitofusin): implicated via orthology, IEA based on MFN2 (Hsa), Marf (Dme)
- YPT7 (Rab family GTPase YPT7): implicated via orthology, IEA based on RAB7A (Hsa), Rab7 (Dme)
- GRS1 (glycine--tRNA ligase): implicated via orthology, IEA based on GlyRS (Dme)
- GRS2 (putative glycine--tRNA ligase): implicated via orthology, IEA based on GlyRS (Dme)

Further genes annotated to more specific terms (9):
- ALA1 (alanine--tRNA ligase)
- CDC48 (AAA family ATPase CDC48)
- DYN1 (dynein heavy chain)
- HCS1 (ATP-dependent 5'-3' DNA helicase HCS1)
- HTS1 (histidine--tRNA ligase)
- MES1 (methionine--tRNA ligase MES1)
- SYM1 (ethanol metabolism protein)
- TPP1 (polynucleotide 3'-phosphatase)
- YVC1 (Yvc1p)
